morphogen activity
Rattus norvegicus, Gene Ontology annotations

Acts as a trigger for a pattern specification process when present at a specific concentration within a gradient.

Identifier: GO:0016015
Parent terms: is a receptor ligand activity
Aspect: molecular function
Evidence codes: IEA electronic annotation; ISO sequence orthology

Genes annotated directly (4):
- Cer1 (cerberus 1, DAN family BMP antagonist): enables, ISO
- Ihh (Indian hedgehog signaling molecule): enables, IEA; ISO
- Nbl1 (NBL1, DAN family BMP antagonist): enables, ISO
- Shh (sonic hedgehog signaling molecule): enables, ISO
